Curated Gene Ontology annotations of one organism
Evidence codes: IDA direct assay

symbiont entry into host cell via disruption of host cell glycocalyx (biological process, GO:0098996)
- ORF61 (Depolymerase, capsule K2-specific): involved in, IDA PMID:33801047

Organism: Klebsiella phage B1
